Gene list: ribosomal subunit export from nucleus (GO:0000054)
Species: Drosophila melanogaster
Database: FlyEnrichr library GO Biological Process 2018
Set type: genes annotated to a Gene Ontology biological process

Genes (11):
- Ran-like (Ran-like)
- mbo (members only)
- emb (embargoed)
- Ran (Ran)
- Nmd3 (Nonsense-mediated mRNA 3)
- pix (pixie)
- CG3224 (uncharacterized protein)
- CG9286 (uncharacterized protein)
- Ns3 (Nucleostemin 3)
- LTV1 (LTV1 ribosome biogenesis factor)
- eIF6 (eukaryotic translation initiation factor 6)
